# ABC-type peptide transporter activity (GO:0015440)

Organism: Homo sapiens
Source: miEAA, GO Annotations indirect mature

microRNAs (5):
hsa-miR-210-3p, hsa-miR-24-3p, hsa-miR-26a-5p, hsa-miR-31-5p, hsa-miR-335-5p
